Set: 4-METHOXYDALBERGIONE
Species: Homo sapiens
Database: Harmonizome dataset DGIdb Drug Targets 2026
Link: https://dgidb.org/results?searchType=drug&searchTerms=4-METHOXYDALBERGIONE
Set type: drug
Association: protein-drug associations by data aggregation and curation
Measurement: association by data aggregation

Genes (9):
ALOX15B, ALOX15, USP1, KDM4E, ALDH1A1, MAPT, TP53, VDR, CYP3A4
